Set: Binding And Entry Of HIV Virion
Species: Homo sapiens
Database: Enrichr library Reactome Pathways 2024
Set type: genes taking part in a curated pathway
Resource: https://reactome.org/download-data

Genes (12):
- CCR5 (C-C motif chemokine receptor 5)
- CD4 (CD4 molecule)
- CXCR4 (C-X-C motif chemokine receptor 4)
- ERVW-1 (endogenous retrovirus group W member 1, envelope)
- GAG
- GAG-POL
- PPIA (peptidylprolyl isomerase A)
- REV
- S100B (S100 calcium binding protein B)
- SGTA (small glutamine rich tetratricopeptide repeat co-chaperone alpha)
- VIF
- VPR
